Glis2 (GLIS family zinc finger 2)
Mus musculus, TFLink, small-scale evidence

Targets (1):
- Ins2 (insulin II): inferred by curator [TRRUST]; PMID 29087512, 21127075
